microRNA set: Gm15605
Species: Mus musculus
Database: miEAA, NPInter precursor

microRNAs (4):
mmu-mir-150 mmu-mir-302a mmu-mir-212 mmu-mir-494
